Organism: Candida albicans SC5314
Source: Gene Ontology annotations
Aspect: molecular function
Evidence codes: ISM sequence model; ISS sequence or structural similarity

Genes annotated directly (3):
- tC(GCA)1 (tRNA-Cys): enables, ISM PMID:9023104
- tC(GCA)2 (tRNA-Cys): enables, ISM PMID:9023104
- tC(GCA)3mt: enables, ISM PMID:9023104; ISS PMID:15449175

GO term: UGC codon-amino acid adaptor activity
A triplet codon-amino acid adaptor activity that recognizes a UGC codon.
Identifier: GO:0033414
Synonyms: TGC codon-amino acid adaptor activity
Parent terms: is a triplet codon-amino acid adaptor activity
